Gene set: hsa-miR-512-5p
Species: Homo sapiens
Database: Harmonizome dataset TargetScan Predicted Conserved microRNA Targets
Link: http://www.targetscan.org/cgi-bin/targetscan/vert_70/targetscan.cgi?mirg=hsa-miR-512-5p
Set type: microRNA
Association: target gene-microRNA associations predicted using conserved miRNA seed sequences
Measurement: association by computational motif search

Genes (144):
- PLEKHH1 (pleckstrin homology, MyTH4 and FERM domain containing H1)
- CCDC167 (coiled-coil domain containing 167)
- SLC23A2 (solute carrier family 23 member 2)
- HLTF (helicase like transcription factor)
- DUOX2 (dual oxidase 2)
- SRPK2 (SRSF protein kinase 2)
- VHL (von Hippel-Lindau tumor suppressor)
- PRR14L (proline rich 14 like)
- COG3 (component of oligomeric golgi complex 3)
- NUDT18 (nudix hydrolase 18)
- SPRY1 (sprouty RTK signaling antagonist 1)
- SINHCAF (SIN3-HDAC complex associated factor)
- LARP1 (La ribonucleoprotein 1, translational regulator)
- POLD3 (DNA polymerase delta 3, accessory subunit)
- STC1 (stanniocalcin 1)
- KDM4A (lysine demethylase 4A)
- PCP4L1 (Purkinje cell protein 4 like 1)
- PTMA (prothymosin alpha)
- BCL2L2 (BCL2 like 2)
- VPS53 (VPS53 subunit of GARP complex)
- RARG (retinoic acid receptor gamma)
- CNTNAP2 (contactin associated protein 2)
- MAP6D1 (MAP6 domain containing 1)
- CAMK2B (calcium/calmodulin dependent protein kinase II beta)
- RAPGEF5 (Rap guanine nucleotide exchange factor 5)
- MVB12B (multivesicular body subunit 12B)
- JOSD1 (Josephin domain containing 1)
- DNAJA4 (DnaJ heat shock protein family (Hsp40) member A4)
- CTNNB1 (catenin beta 1)
- BPNT2 (3'(2'), 5'-bisphosphate nucleotidase 2)
- MCOLN3 (mucolipin TRP cation channel 3)
- XKR6 (XK related 6)
- CHRM1 (cholinergic receptor muscarinic 1)
- FBXW11 (F-box and WD repeat domain containing 11)
- PHF6 (PHD finger protein 6)
- RANBP9 (RAN binding protein 9)
- POLH (DNA polymerase eta)
- NEXMIF (neurite extension and migration factor)
- CHD9 (chromodomain helicase DNA binding protein 9)
- TAOK1 (TAO kinase 1)
- AGPAT4 (1-acylglycerol-3-phosphate O-acyltransferase 4)
- ZFPM2 (zinc finger protein, FOG family member 2)
- NCOA4 (nuclear receptor coactivator 4)
- KCNJ13 (potassium inwardly rectifying channel subfamily J member 13)
- ALX4 (ALX homeobox 4)
- DDX6 (DEAD-box helicase 6)
- CALM1 (calmodulin 1)
- THTPA (thiamine triphosphatase)
- DIO2 (iodothyronine deiodinase 2)
- ATRX (ATRX chromatin remodeler)
- KPNA6 (karyopherin subunit alpha 6)
- STK16 (serine/threonine kinase 16)
- PRKAG3 (protein kinase AMP-activated non-catalytic subunit gamma 3)
- CDK6 (cyclin dependent kinase 6)
- SPRY3 (sprouty RTK signaling antagonist 3)
- DCAF7 (DDB1 and CUL4 associated factor 7)
- PPP2R5E (protein phosphatase 2 regulatory subunit B'epsilon)
- COPZ1 (coat protein complex I subunit zeta 1)
- JADE2 (jade family PHD finger 2)
- BAZ2A (bromodomain adjacent to zinc finger domain 2A)
- PLEKHA2 (pleckstrin homology domain containing A2)
- MACF1 (microtubule actin crosslinking factor 1)
- FSTL1 (follistatin like 1)
- ELAVL1 (ELAV like RNA binding protein 1)
- TAB3 (TGF-beta activated kinase 1 (MAP3K7) binding protein 3)
- NRARP (NOTCH regulated ankyrin repeat protein)
- STK32B (serine/threonine kinase 32B)
- CEND1 (cell cycle exit and neuronal differentiation 1)
- GNAZ (G protein subunit alpha z)
- MAPKAPK3 (MAPK activated protein kinase 3)
- DPCD (deleted in primary ciliary dyskinesia homolog (mouse))
- VTI1A (vesicle transport through interaction with t-SNAREs 1A)
- SMYD5 (SMYD family member 5)
- RAB15 (RAB15, member RAS oncogene family)
- MSI1 (musashi RNA binding protein 1)
- FBXL20 (F-box and leucine rich repeat protein 20)
- ST8SIA2 (ST8 alpha-N-acetyl-neuraminide alpha-2,8-sialyltransferase 2)
- ZNF395 (zinc finger protein 395)
- PDSS2 (decaprenyl diphosphate synthase subunit 2)
- ALDH6A1 (aldehyde dehydrogenase 6 family member A1)
- MBD6 (methyl-CpG binding domain protein 6)
- NCAM1 (neural cell adhesion molecule 1)
- CTTNBP2NL (CTTNBP2 N-terminal like)
- CARHSP1 (calcium regulated heat stable protein 1)
- NCOA3 (nuclear receptor coactivator 3)
- TSC22D3 (TSC22 domain family member 3)
- MCFD2 (multiple coagulation factor deficiency 2, ER cargo receptor complex subunit)
- RHO (rhodopsin)
- UBE2B (ubiquitin conjugating enzyme E2 B)
- CDK3 (cyclin dependent kinase 3)
- TCF4 (transcription factor 4)
- FGFR1 (fibroblast growth factor receptor 1)
- MAN2A2 (mannosidase alpha class 2A member 2)
- SLTM (SAFB like transcription modulator)
- ESYT2 (extended synaptotagmin 2)
- FLRT3 (fibronectin leucine rich transmembrane protein 3)
- CREB1 (cAMP responsive element binding protein 1)
- RAB3B (RAB3B, member RAS oncogene family)
- SOCS7 (suppressor of cytokine signaling 7)
- SLC6A4 (solute carrier family 6 member 4)
- AGBL4 (AGBL carboxypeptidase 4)
- TBL1XR1 (TBL1X/Y related 1)
- BTBD9 (BTB domain containing 9)
- C17orf75 (chromosome 17 open reading frame 75)
- DLGAP2 (DLG associated protein 2)
- RANBP10 (RAN binding protein 10)
- HACD3 (3-hydroxyacyl-CoA dehydratase 3)
- BCL6B (BCL6B transcription repressor)
- SCAMP5 (secretory carrier membrane protein 5)
- E2F7 (E2F transcription factor 7)
- MIB1 (MIB E3 ubiquitin protein ligase 1)
- ADARB1 (adenosine deaminase RNA specific B1)
- EGR1 (early growth response 1)
- TCERG1L (transcription elongation regulator 1 like)
- NOTCH3 (notch receptor 3)
- UBXN4 (UBX domain protein 4)
- KCNA6 (potassium voltage-gated channel subfamily A member 6)
- BTG1 (BTG anti-proliferation factor 1)
- TSHZ3 (teashirt zinc finger homeobox 3)
- PLEKHM1 (pleckstrin homology and RUN domain containing M1)
- BNC2 (basonuclin zinc finger protein 2)
- SEMA6A (semaphorin 6A)
- CREBZF (CREB/ATF bZIP transcription factor)
- CCNL2 (cyclin L2)
- ENAH (ENAH actin regulator)
- CYB561D1 (cytochrome b561 family member D1)
- ONECUT2 (one cut homeobox 2)
- ILDR2 (immunoglobulin like domain containing receptor 2)
- DAPK2 (death associated protein kinase 2)
- PKIA (cAMP-dependent protein kinase inhibitor alpha)
- FGF9 (fibroblast growth factor 9)
- OSBPL8 (oxysterol binding protein like 8)
- HS6ST3 (heparan sulfate 6-O-sulfotransferase 3)
- RALGPS1 (Ral GEF with PH domain and SH3 binding motif 1)
- ZBTB7B (zinc finger and BTB domain containing 7B)
- PIK3R3 (phosphoinositide-3-kinase regulatory subunit 3)
- ZDHHC9 (zDHHC palmitoyltransferase 9)
- RORA (RAR related orphan receptor A)
- PELI2 (pellino E3 ubiquitin protein ligase family member 2)
- DDHD1 (DDHD domain containing 1)
- SHROOM4 (shroom family member 4)
- DSTYK (dual serine/threonine and tyrosine protein kinase)
- GIGYF2 (GRB10 interacting GYF protein 2)
- KCNN3 (potassium calcium-activated channel subfamily N member 3)
